# Primary Hyperoxaluria

Organism: Homo sapiens
Source: DisGeNET, all sources
Class: Disease or Syndrome

Score 0.3 or more (3):
- GRHPR (glyoxylate and hydroxypyruvate reductase)
- HOGA1 (4-hydroxy-2-oxoglutarate aldolase 1)
- AGXT (alanine--glyoxylate aminotransferase)

Score below 0.1, mostly text-mined (13):
AGT HAO2 HAO1 PRODH2 APRT GLUD1 PTS SULT1E1 UGDH H6PD CRYL1 KYAT3 RBMXL1

UMLS: C0020501
